glycogen metabolic pathway
Homo sapiens, Rat Genome Database Pathway Ontology annotations

Those metabolic reactions involved in the synthesis, utilization and/or degradation of glycogen, a highly branched polysaccharide that constitutes the major form of glucose storage in the cell.

Identifier: PW:0000533
Parent terms: is a carbohydrate metabolic pathway
Child terms with annotated genes: glycogen biosynthetic pathway (18); glycogen degradation pathway (24)
Evidence codes: IDA direct assay; ISO sequence orthology

Genes annotated directly (5):
- PYGL (glycogen phosphorylase L): ISO PMID:15138155
- GCK (glucokinase): IDA PMID:14627435; ISO PMID:15138155
- GYS2 (glycogen synthase 2): ISO PMID:15138155
- GCKR (glucokinase regulator): IDA PMID:14627435
- G6PC1 (glucose-6-phosphatase catalytic subunit 1): ISO PMID:15138155

Further genes annotated to more specific terms (27):
AGL CALM1 CALM2 CALM3 GBE1 GSK3A GSK3B GYG1 GYS1 PGM1 PGM2 PGM3 PHKA1 PHKA2 PHKB PHKG1 PHKG2 PPP1CA PPP1CB PPP1CC PPP1R3A PPP1R3B PPP1R3C PPP1R3D PPP1R3E
PYGB PYGM
